STAT3 GM12878 HG19
Homo sapiens, ChEA3, ENCODE ChIP-seq library

Content: genes bound by the factor in one ENCODE ChIP-seq experiment

Putative targets (1829):
AAMP, AASDH, AASDHPPT, ABCA15P, ABCD2, ABCD4, ABCF2, ABHD10, ABHD13, ABHD5, ABT1, ACAP1, ACBD3, ACCS, ACKR3, ACTR3, ACTR6, ADGRE3, ADH5, ADHFE1, ADNP2, ADO, ADPRS, ADSS2, AFG2A,
AFG2B, AFTPH, AGA, AGPAT1, AGPAT4, AGPAT5, AICDA, AJUBA, AK9, AKR1A1, AKT1S1, ALDH4A1, ALDOA, ALG10, ALG10B, ALG11, ALG14, ALKBH3, ALKBH8, ALS2, ANAPC13, ANGEL2, ANGPTL6, ANKRD13A, ANKRD13C,
ANKRD13C-DT, ANKRD46, ANP32E, AP2M1, AP2S1, AP4B1, AP5Z1, APBA3, APBB2, APEH, APOL6, APOM, APRT, APTX, ARCN1, ARF1, ARF4, ARHGAP1, ARHGAP15, ARHGAP25, ARHGAP31, ARHGAP5-AS1, ARHGDIB, ARL16, ARL5B,
ARL8B, ARMC7, ARMC8, ARMCX5, ARMCX5-GPRASP2, ARPC4-TTLL3, ARPC5, ASB2, ASB7, ASB8, ASNS, ASNSD1, ASPM, ASTE1, ATAD2B, ATF1, ATF2, ATF6, ATF7, ATF7IP2, ATG4C, ATL3, ATP2C1, ATP6V1B2, ATP6V1D,
ATP7A, ATP9B, ATPSCKMT, ATR, ATRN, AVPI1, AXDND1, B9D2, BAG2, BAG4, BANF1, BATF, BBIP1, BBS1, BBS2, BBX, BCAS2, BCCIP, BCDIN3D, BCKDHA, BCL10, BCL11A, BCL2A1, BCL6, BDH2,
BDNF-AS, BET1, BICDL3P, BIVM, BLNK, BLOC1S2, BLOC1S6, BLZF1, BMS1, BOD1, BORA, BORCS5, BPGM, BPNT1, BRAT1, BRD8, BRK1, BRPF1, BSCL2, BSDC1, BST2, BTBD9, BTG2, BTN3A2, BTRC,
BUB1B, BUB3, BUD13, BUD23, BYSL, BZW1, C1D, C1GALT1, C1GALT1C1, C1RL, C2CD5, CA5BP1, CAB39, CABIN1, CABLES1, CACYBP, CAGE1, CALCOCO1, CALCRL, CAND1, CARHSP1, CASC3, CASP10, CASP4, CASP8,
CATSPERG, CBR1, CBR3, CBR4, CBX1, CCDC117, CCDC121, CCDC142, CCDC163, CCDC191, CCDC39, CCDC47, CCDC90B, CCDC97, CCL3, CCL4, CCNB1IP1, CCNK, CCNL1, CCNT1, CCNT2, CCP110, CCPG1, CCR1, CCT2,
CCT3, CCT4, CCT5, CCT6B, CCT7, CCT8, CD101, CD22, CD244, CD2BP2, CD300A, CD37, CD40, CD52, CD55, CD68, CD69, CD70, CD74, CD79A, CD80, CD86, CDC123, CDC26, CDC42,
CDC50A, CDC6, CDCA5, CDCA7, CDIPT, CDK1, CDK12, CDK16, CDK5RAP1, CDK7, CDKAL1, CDKN2D, CDON, CENPC, CENPH, CENPK, CENPL, CENPP, CENPQ, CENPU, CEP120, CEP135, CEP152, CEP162, CEP290,
CEP295, CEP44, CEP63, CEP89, CEP97, CEPT1, CFAP251, CFAP36, CFDP1, CHAC2, CHCHD3, CHD4, CHM, CHMP1A, CHMP1B, CHMP3, CHP1, CHURC1, CHURC1-FNTB, CIAO2A, CISD2, CKS2, CLDN12, CLEC17A, CLEC2D,
CLEC7A, CLECL1, CLK1, CLN3, CLNS1A, CLP1, CLPB, CLTC, CMTM3, CMTM6, CMTR1, CNIH1, CNOT10, CNOT6, CNOT9, CNPY4, CNST, COG3, COG6, COMMD4, COPA, COPE, COPS2, COPS4, COPS5,
COPS7A, COPS7B, COPZ1, COQ8A, COX16, COX7A2, COX7B, COX7C, COX8A, COXFA4, CPSF2, CREB3L4, CREM, CRLF2, CRTC2, CRY2, CRYZL1, CSDE1, CSNK1A1, CSNK2A1, CSTF2T, CSTF3, CTBS, CTDP1, CTDSPL2,
CTH, CTNNBL1, CTR9, CTSS, CTU1, CUL5, CUTA, CWC27, CWF19L1, CXCR4, CXCR5, CXXC1, CYB561D1, CYB5B, CYB5D1, CYBRD1, CYC1, CYTH2, CYTIP, DARS2, DBF4, DBP, DCAF16, DCAF6, DCDC1,
DCLRE1B, DCTN6, DCUN1D5, DDIT4, DDX19B, DDX20, DDX21, DDX41, DDX42, DDX47, DDX49, DDX5, DDX59, DDX60, DEDD, DEF6, DENND11, DENND2D, DENND4B, DENR, DHODH, DHRS13, DHTKD1, DHX33, DHX36,
DIS3, DLGAP5, DNAAF10, DNAH7, DNAI4, DNAI7, DNAJB12, DNAJC1, DNAJC16, DNAJC17, DNAJC2, DNAJC24, DNAJC25, DNAJC25-GNG10, DNAJC30, DNAL1, DNASE1L3, DOHH, DOK3, DPAGT1, DPF2, DPH1, DPH2, DPM1, DPP9,
DRC10, DRC3, DSCR9, DSE, DSTYK, DUS4L, DUSP10, DUSP19, DXO, DYNC2LI1, DYNLT2, DYNLT4, DZANK1, E2F8, EARS2, EBI3, EED, EEF1G, EFCAB6, EFHC1, EFHD1, EIF1AD, EIF1B, EIF1B-AS1, EIF2B3,
EIF2B4, EIF2S1, EIF2S3, EIF3D, EIF3E, EIF3F, EIF3H, EIF3I, EIF3K, EIF4G2, EIF5, ELAC2, ELF1, ELK4, ELMOD3, ELOVL5, ELP2, EMC1, EMC4, EMC9, ENDOG, ENKUR, ENPP2, ENTPD3-AS1, ENY2,
EPM2AIP1, EPRS1, ERCC5, ERCC6L2-AS1, ESCO1, ETFDH, ETFRF1, EXOC6B, EXOSC2, EXOSC5, EXOSC8, EXOSC9, EXPH5, FAAH2, FABP5P3, FAF1, FAHD1, FAM120AOS, FAM167A, FAM185A, FAM204A, FAM32A, FAM53C, FAN1, FANCD2,
FARS2, FARSA, FARSB, FASTKD2, FASTKD5, FBXO36, FBXO38, FBXO5, FBXW11, FCER2, FDPS, FDX2, FDXACB1, FECH, FEM1A, FERMT3, FGFR1OP2, FGGY, FIG4, FKBP14, FKBP3, FKBP7, FLCN, FLNB, FNTA,
FOS, FOXO1, FRA10AC1, FRG1, FTO, FUS, GABPA, GABPB2, GADD45B, GAK, GALE, GALK2, GAPDH, GAPVD1, GART, GAS5, GATB, GBA1, GBE1, GBF1, GCDH, GCNT1, GCSAM, GEN1, GET1,
GET3, GFM2, GGA1, GGCT, GHDC, GIMAP2, GIN1, GINS3, GLA, GLIPR1, GLIPR1L2, GLO1, GLOD4, GM2A, GMCL1, GMFG, GMPR2, GNGT2, GOLGA4, GOLGB1, GOLPH3L, GOLT1B, GORASP2, GOT1, GPAM,
GPATCH2, GPATCH4, GPR15, GPR183, GPR65, GRPR, GSPT2, GSTA4, GSTCD, GSTK1, GTF2A2, GTF2B, GTF2H1, GTF3C5, GTPBP10, GTPBP8, GYPC, H2AC11, H2AC12, H2AC16, H2AC20, H2AC4, H2AC6, H2AC8, H2AJ,
H2AZ1, H2AZ2, H2BC10, H2BC11, H2BC12, H2BC18, H2BC4, H2BC8, H3C12, H3C8, H4C3, H4C6, H4C8, H4C9, HADH, HAGH, HAUS6, HAX1, HCLS1, HDAC1, HDAC2, HDHD2, HEATR1, HEATR3, HELB,
HELQ, HEMK2, HGS, HIBADH, HIBCH, HIC1, HIF1AN, HIGD2A, HILPDA, HLA-DQA1, HLA-E, HMBOX1, HMG20A, HMGB2, HMGCL, HMMR, HMSD, HNRNPA0, HNRNPA2B1, HNRNPD, HNRNPF, HNRNPH2, HNRNPUL1, HOMEZ, HPD,
HPS5, HSD17B12, HSP90AB1, HSPA13, HSPA4L, HSPA5, HSPB1, HYCC2, IARS1, IARS2, ICAM1, ICAM2, ICE2, ID2, IDH1, IDH3G, IDI1, IFI16, IFI30, IFI44L, IFIT1, IFIT2, IFITM2, IFT122, IFT20,
IFT27, IFT38, IFT43, IFT56, IFT70A, IFT70B, IFT80, IGF2BP3, IGHMBP2, IK, IKBKE, IL17A, IL18BP, IL21R, IL23R, IL2RB, IMMP2L, IMP4, INKA2, INO80C, INPP5B, INTS10, INTS12, INTS13, INTS2,
INTS4, INTS9, IPO4, IPPK, IQGAP1, IRAG2, IRF1, IRF2, IRF7, IRF9, ISG20, IST1, ISY1, ISY1-RAB43, ITGA4, ITGAL, JAK3, JARID2, JCHAIN, JMJD8, JPT1, JUNB, KANSL3, KAT5, KBTBD3,
KBTBD4, KBTBD6, KCNMB4, KCTD16, KCTD5, KDM1A, KDM3B, KDM4A, KDM4C, KDM5C, KHDC4, KIAA0753, KIAA1191, KIAA1328, KIF20A, KIF23, KIF24, KIF27, KIF2C, KIFAP3, KLHDC10, KLHL20, KLHL24, KLHL28, KLHL32,
KNTC1, KPNA3, KPNA6, KRI1, KRTAP21-3, KSR1, KXD1, KYAT1, LACTB, LACTB2, LAMTOR1, LAMTOR2, LAMTOR5, LAPTM4A, LAPTM5, LCMT2, LCORL, LEMD2, LEO1, LETMD1, LIG4, LILRB1, LIN37, LIN7C, LINC-PINT,
LINC00426, LINC00467, LINC00526, LINS1, LMAN2, LMNB1, LOH12CR2, LPXN, LRGUK, LRIF1, LRP12, LRPPRC, LRRC46, LRRC47, LRRC49, LRRC8A, LRRC8B, LSG1, LSM1, LSP1, LTN1, LY9, LY96, LYL1, LYSMD1,
LZIC, MACC1, MAD1L1, MAGOH, MAK16, MAN2B1, MANBAL, MANEA, MAP1LC3B2, MAP9, MAPDA, MAPK1IP1L, MAPK7, MAPKBP1, MARK3, MARS1, MARS2, MASTL, MAT2A, MBD2, MBD4, MBD5, MBLAC1, MBOAT7, MBTPS2,
MC1R, MCCC1, MCM5, MCUR1, MDC1, MDH1, MDH1B, MDP1, MECR, MED1, MED10, MED11, MED12, MED16, MED18, MED20, MED25, MED28, MED29, MED7, MEGF8, MEPCE, METTL13, METTL14, METTL16,
METTL2B, METTL4, METTL9, MICOS10, MIEN1, MIER1, MIIP, MIMS1, MINDY1, MIPEP, MIR1204, MIR1292, MIR1322, MIR1539, MIR155HG, MIR2110, MIR2277, MIR3148, MIR3175, MIR320A, MIR3655, MIR3662, MIR3926-1, MIR3926-2, MIR3945,
MIR4273, MIR4437, MIR4453, MIR4453HG, MIR4462, MIR4519, MIR4521, MIR4522, MIR4645, MIR4736, MIR611, MIR620, MIR632, MIRLET7D, MIS12, MIS18BP1, MITD1, MKS1, MLH1, MLKL, MLLT10P1, MMACHC, MMADHC, MMUT, MNDA,
MOB3A, MOB4, MOCS3, MON1B, MORF4L2, MOSPD3, MPZL3, MREG, MRM1, MRM3, MRPL1, MRPL10, MRPL11, MRPL13, MRPL15, MRPL16, MRPL21, MRPL30, MRPL34, MRPL35, MRPL39, MRPL42, MRPL44, MRPL46, MRPL48,
MRPL51, MRPL54, MRPL58, MRPS10, MRPS11, MRPS14, MRPS18C, MRPS21, MRPS25, MRPS31, MRPS33, MRPS7, MRTO4, MS4A1, MSH2, MTA2, MTBP, MTERF1, MTERF3, MTF2, MTHFD2, MTMR9, MTR, MTRF1L, MTTP,
MVP, MX2, MXI1, MYCBP2, MYD88, MYL12A, MYLK-AS1, MZT1, N4BP1, N4BP2L2, NAA38, NACA, NAIF1, NAP1L4, NAPA, NAPB, NAPSB, NAT10, NCAPG, NCEH1, NCKAP1L, NCSTN, NDC80, NDUFA11, NDUFA2,
NDUFA3, NDUFA5, NDUFA6, NDUFAF1, NDUFB1, NDUFB3, NDUFB7, NDUFS3, NDUFS8, NEAT1, NEDD8, NEDD8-MDP1, NEDD9, NEK10, NEK11, NELFA, NEMF, NFE2L2, NFKB2, NFKBIA, NFKBIZ, NFU1, NFXL1, NGLY1, NIBAN3,
NIPSNAP3A, NKAPP1, NKG7, NKIRAS1, NME1, NME1-NME2, NME7, NOC3L, NOL11, NOL6, NOL8, NOP10, NOP16, NOP53, NOP56, NOSIP, NOTCH2NLA, NPM1, NR1H2, NR6A1, NRBF2, NSA2, NSG2, NSL1, NSUN6,
NUBPL, NUCB1, NUDCD2, NUDCD3, NUDT13, NUDT15, NUDT2, NUDT5, NUDT6, NUF2, NUFIP2, NUP54, NUP58, NUP88, NUP93, NUP98, NWD1, NXT1, OAS3, OAZ2, OCIAD1, ODAD4, ODF2, OGA, OGFOD2,
OPA1, OR5A2, ORC3, OS9, OSCP1, OTUB1, OTUD4, OTUD5, OXSM, P2RY10, P2RY11, P2RY12, P4HB, PA2G4, PAF1, PAFAH1B2, PAFAH2, PAICS, PALM2AKAP2, PANK2, PARP11, PARP3, PARVG, PCBP2, PCDH9,
PCDHGA10, PCDHGA11, PCMTD1, PCYT1A, PDCD10, PDCD1LG2, PDCD2, PDCD2L, PDCD6, PDE12, PDE4A, PDS5A, PEF1, PEG10, PELO, PEX5, PFDN4, PGAP2, PGPEP1, PHB1, PHF8, PHOSPHO2, PHTF1, PIBF1, PICALM,
PIERCE2, PIGL, PIGO, PIH1D1, PIK3C3, PIM2, PIP5K1A, PKD2L2, PKIB, PKN2, PLA2G4C, PLA2G6, PLAC8, PLEKHA8, PLEKHB2, PLEKHF2, PLIN3, PLK4, PLOD3, PLRG1, PMFBP1, PNKD, PNO1, PNPO, PNRC2,
POC1B, POC1B-GALNT4, POFUT3, POGLUT2, POLQ, POLR1A, POLR1B, POLR1C, POLR2A, POLR2B, POLR2F, POLR2K, POLR3A, POLR3B, POLR3D, POLR3F, POM121, PPAT, PPIG, PPIH, PPM1K, PPOX, PPP1R15B, PPP1R37, PPP2R1A,
PPP2R1B, PPP2R5E, PPP5C, PPRC1, PPWD1, PRC1, PRDM10, PRDM10-DT, PRIM2, PRKAB2, PRKCSH, PRKD2, PRKN, PRKRIP1, PRMT3, PRMT9, PRPF19, PRPF4, PRPSAP2, PRRC2C, PRUNE1, PSENEN, PSIP1, PSMA3, PSMA3-AS1,
PSMA6, PSMB1, PSMB5, PSMB7, PSMD11, PSMD13, PSMD14, PSMD3, PSMD8, PSMD9, PSMG4, PTCD3, PTDSS1, PTP4A1, PTPN2, PTPN22, PTPN4, PTPN6, PTPRC, PUM3, PUS3, QPCTL, QTRT2, R3HCC1, RAB18,
RAB1B, RAB21, RAB27A, RAB28, RAB29, RAB2B, RAB3A, RABGGTB, RAD51AP1, RAD51B, RAD52, RALBP1, RALGAPA1, RARS2, RBBP5, RBL1, RBM12B, RBM14, RBM14-RBM4, RBM22, RBM34, RBM43, RBM45, RBM5, RBM7,
RBM8A, RBMS3, RC3H2, RDH11, RECQL, RETSAT, RFC1, RFC2, RFWD3, RFX5, RGL2, RGS5, RHEBL1, RHOH, RINT1, RIOK1, RIOK2, RIPK3, RLIM, RNASE6, RNASEK, RND1, RND3, RNF10, RNF114,
RNF146, RNF168, RNF169, RNF217, RNF25, RNF5P1, RNF6, RNF7, RNMT, RNU12, RNU4ATAC, RNU6ATAC, ROCK1P1, RPGRIP1L, RPL10, RPL10A, RPL17, RPL18, RPL21, RPL21P28, RPL22L1, RPL23A, RPL24, RPL26, RPL27,
RPL28, RPL31, RPL32, RPL34, RPL36, RPL36A, RPL36A-HNRNPH2, RPL38, RPL39L, RPL4, RPL41, RPL7, RPLP0, RPLP2, RPN1, RPP14, RPP30, RPP40, RPS10, RPS10-NUDT3, RPS11, RPS14, RPS16, RPS19, RPS20,
RPS23, RPS24, RPS27, RPS3A, RPS6KC1, RPS7, RPS8, RPS9, RPTOR, RRP9, RSL24D1, RSPH4A, RSRC2, RTF1, RTN4IP1, RTP4, RTTN, RUNX1, RWDD1, RWDD2A, RWDD4, S100PBP, SAMSN1, SAP30, SARS1,
SASS6, SBDSP1, SCAF11, SCAND2P, SCARNA2, SCIMP, SCLT1, SCN3A, SCNM1, SDCCAG8, SEC11A, SEC11C, SEC22B, SEC23B, SEC23IP, SEC24C, SEC61G, SELPLG, SEM1, SENP7, SEPHS2, SEPSECS, SEPTIN6, SEPTIN7P2, SERINC1,
SERPINB8, SETBP1, SETD1A, SF1, SF3A1, SF3A3, SF3B1, SF3B4, SFPQ, SFT2D3, SGCE, SGTA, SHC1, SHF, SHKBP1, SIDT1, SIL1, SIRT1, SIRT6, SKA3, SKP1, SLC12A2-DT, SLC25A32, SLC25A40, SLC25A44,
SLC25A45, SLC25A53, SLC2A1, SLC2A12, SLC30A6, SLC30A7, SLC33A1, SLC35A4, SLC35B3, SLC35B4, SLC35F2, SLC35F5, SLC35H1, SLC38A7, SLC39A1, SLC39A6, SLC39A9, SLC4A1AP, SLC60A2, SLC7A11, SMARCA2, SMARCA5, SMARCAD1, SMARCC1, SMARCC2,
SMARCD2, SMARCE1, SMC3, SMC4, SMC5, SMG5, SMG7-AS1, SMG8, SNAP23, SNAPC1, SNAPC3, SNHG11, SNHG6, SNORA71E, SNORD2, SNRNP27, SNRNP70, SNRPB, SNRPD2, SNRPE, SNRPG, SNX15, SNX17, SOCS2, SON,
SOX4, SP110, SPA17, SPAG16, SPAG5, SPAG5-AS1, SPAG8, SPATA17, SPATA24, SPC24, SPC25, SPHK2, SPRED2, SPTLC2, SPTY2D1, SREK1IP1, SRF, SRFBP1, SRGN, SRP54, SRRM1, SRSF1, SRSF7, SRSF8, SSBP1,
SSR4, ST7-AS1, STAM, STAT2, STK17B, STK36, STOML2, STRADA, STRIP2, STT3A, STX16, STX16-NPEPL1, STX8, STXBP3, SUCLG1, SUGT1, SUMO1, SUPT16H, SUPT7L, SUPV3L1, SWSAP1, SWT1, TADA3, TAF11, TAF12,
TAF1A, TAF5, TAF6, TAF6L, TAF7, TAGAP, TAGLN2, TAMM41, TARDBP, TARS1, TARS2, TASP1, TATDN3, TBC1D12, TBC1D15, TBC1D17, TBC1D19, TBC1D23, TBCCD1, TBCK, TBL1X, TBL3, TBP, TCEANC, TCEANC2,
TCP11L2, TCTN3, TDG, TDP1, TESPA1, TEX9, TFB2M, TFIP11, TGOLN2, THAP1, THAP10, THAP8, THAP9, THNSL1, THOC1, THOP1, THSD1P1, THUMPD3, TIFA, TIMM10, TIMM17A, TIMM21, TIMM9, TIMMDC1, TIPIN,
TIPRL, TLE4, TLR1, TLR6, TLR7, TM2D1, TM9SF4, TMBIM6, TMED2, TMED7, TMED7-TICAM2, TMEM101, TMEM109, TMEM116, TMEM126B, TMEM134, TMEM140, TMEM14B, TMEM167A, TMEM167B, TMEM175, TMEM209, TMEM214, TMEM222, TMEM231,
TMEM234, TMEM277P, TMEM39A, TMEM52, TMEM53, TMEM59, TMEM60, TMEM67, TMEM79, TMEM87A, TMEM91, TMEM94, TMF1, TMT1A, TMTC3, TMUB2, TNFAIP1, TNFRSF10B, TNFRSF13B, TNFRSF14, TNFRSF17, TNFRSF1A, TNFSF10, TNFSF13, TNFSF13B,
TNFSF4, TNFSF9, TNIK, TNPO2, TNPO3, TOB1, TOGARAM1, TOMM5, TOMM6, TOMM7, TOP2A, TOPORS, TOR1AIP2, TOX4, TP53RK, TPGS2, TPI1P2, TPP1, TRA2B, TRAM2, TRAPPC11, TRAPPC2B, TRAPPC6B, TRIM22, TRIM5,
TRIP4, TRIP6, TRMT10A, TRMT10B, TRMT112, TRMT13, TRMT1L, TRMT6, TRMT61B, TRPC4AP, TSC1, TSHZ1, TSLIG3B, TSNAX, TSNAX-DISC1, TSPAN3, TSPYL1, TTC14, TTC17, TTC22, TTC27, TTC31, TTC32, TTC5, TTF1,
TTI1, TTI2, TTLL5, TTPAL, TUBA1A, TUBA1C, TUBGCP6, TULP3, TUT1, TXLNA, TXNDC17, TYK2, TYSND1, TYW1B, TYW2, U2AF1L4, U2AF2, UBA2, UBAC2, UBAC2-AS1, UBAP2L, UBB, UBE2D3, UBE2G1, UBE2I,
UBE2L3, UBE4A, UBFD1, UBL3, UBL5, UBLCP1, UBOX5, UBR2, UBR7, UBXN4, UBXN8, UCHL5, UFC1, UFD1, UFSP2, UGP2, ULK4, UNC45A, UQCC1, UQCRB, UQCRQ, URM1, UROD, UROS, USP16,
USP22, USP3, USP30, USP37, USP38, USP40, USP51, USP8, UTP11, UTP18, UTP3, VAMP1, VAMP4, VCAM1, VIM, VIRMA, VPS26C, VPS39, VPS4A, VPS4B, VPS50, VPS72, VRK3, VTI1B, WARS2,
WASHC3, WBP1, WBP11, WDFY2, WDPCP, WDR19, WDR24, WDR5B, WDR6, WDR70, WDR77, WDR82, WDR83, WDR89, WRAP53, WSB1, XAB2, XKR9, XPA, XPNPEP3, XRCC4, XRCC6, YARS2, YIPF2, YIPF3,
YIPF5, YJU2, YOD1, YTHDC1, YTHDC2, YTHDF2, ZBED5, ZBTB11, ZBTB21, ZBTB25, ZBTB32, ZBTB37, ZBTB4, ZBTB41, ZBTB43, ZC3H13, ZCCHC4, ZCWPW1, ZFAT, ZFHX2, ZFP36L1, ZFPL1, ZFYVE26, ZKSCAN3, ZKSCAN8,
ZMAT2, ZMPSTE24, ZMYM5, ZNF100, ZNF121, ZNF132, ZNF136, ZNF141, ZNF143, ZNF146, ZNF17, ZNF175, ZNF182, ZNF184, ZNF200, ZNF207, ZNF211, ZNF221, ZNF225, ZNF226, ZNF23, ZNF230, ZNF234, ZNF267, ZNF271P,
ZNF284, ZNF296, ZNF3, ZNF304, ZNF317, ZNF335, ZNF345, ZNF350, ZNF384, ZNF391, ZNF394, ZNF408, ZNF410, ZNF418, ZNF419, ZNF420, ZNF426, ZNF430, ZNF431, ZNF44, ZNF441, ZNF451, ZNF461, ZNF484, ZNF497,
ZNF506, ZNF547, ZNF548, ZNF552, ZNF561, ZNF563, ZNF564, ZNF569, ZNF571, ZNF573, ZNF581, ZNF584, ZNF585A, ZNF585B, ZNF587, ZNF594, ZNF622, ZNF625, ZNF625-ZNF20, ZNF649, ZNF671, ZNF674, ZNF700, ZNF701, ZNF709,
ZNF749, ZNF772, ZNF776, ZNF780A, ZNF780B, ZNF790, ZNF799, ZNF805, ZNF814, ZNF816, ZNF816-ZNF321P, ZNF830, ZNF837, ZNF839, ZNF841, ZNF846, ZNF878, ZNF880, ZNF93, ZNHIT1, ZNHIT2, ZRANB2, ZSCAN12, ZSCAN2, ZSCAN22,
ZSCAN30, ZUP1, ZW10, ZWILCH
